P00048 PI3 kinase pathway
Mus musculus, miEAA, miRWalk Pathways mature

microRNAs (50):
mmu-miR-136-5p mmu-miR-18a-5p mmu-miR-340-5p mmu-miR-214-3p mmu-miR-216a-5p mmu-miR-758-3p mmu-miR-217-5p mmu-miR-181a-5p mmu-miR-709 mmu-miR-541-5p mmu-miR-449a-5p mmu-miR-24-3p mmu-miR-126a-3p mmu-miR-26a-5p mmu-miR-149-5p mmu-miR-34b-5p mmu-miR-17-5p mmu-mir-137 mmu-miR-503-5p mmu-miR-362-5p mmu-miR-19b-3p mmu-miR-7b-5p mmu-let-7b-5p mmu-mir-29a mmu-miR-30e-5p
mmu-miR-122-5p mmu-miR-133a-3p mmu-miR-301b-3p mmu-miR-16-5p mmu-miR-205-5p mmu-miR-22-3p mmu-miR-9-5p mmu-miR-190a-5p mmu-miR-139-5p mmu-miR-425-5p mmu-miR-145a-5p mmu-miR-375-3p mmu-mir-98 mmu-miR-124-3p mmu-miR-324-3p mmu-miR-486a-5p mmu-miR-195a-5p mmu-miR-146a-5p mmu-miR-20a-5p mmu-miR-223-3p mmu-miR-297a-5p mmu-miR-101a-3p mmu-miR-15a-5p mmu-miR-451a mmu-miR-21a-5p
